long-chain fatty acid metabolic process
Sus scrofa, Gene Ontology annotations

The chemical reactions and pathways involving a long-chain fatty acid. A long-chain fatty acid has an aliphatic tail containing 13 to 22 carbons.

Identifier: GO:0001676
Synonyms: long-chain fatty acid metabolism
Parent terms: is a fatty acid metabolic process
Child terms with annotated genes: arachidonate metabolic process (33); leukotriene B4 metabolic process (1); long-chain fatty acid catabolic process (4); long-chain fatty acid biosynthetic process (11); linoleic acid metabolic process (6); leukotriene A4 metabolic process (2); phytanic acid metabolic process (1); lipoxin A4 metabolic process (4); lipoxin B4 metabolic process (1)
Aspect: biological process
Evidence codes: IBA biological aspect of ancestor; IEA electronic annotation

Genes annotated directly: involved in, IBA (5):
SLC27A1, SLC27A5, A0A286ZVQ0, ACOT6, SLC27A6

Genes annotated directly: involved in, IBA; IEA (4):
SLC27A4, SLC27A3, ACSL1, ACSL4

Genes annotated directly: involved in, IEA (9):
- SLC27A2 (solute carrier family 27 member 2)
- CPT2 (carnitine palmitoyltransferase 2)
- ACSL3 (acyl-CoA synthetase long chain family member 3)
- ACSL5 (acyl-CoA synthetase long chain family member 5)
- ACSBG1 (acyl-CoA synthetase bubblegum family member 1)
- ACAD9 (acyl-CoA dehydrogenase family member 9)
- ACSL6 (acyl-CoA synthetase long chain family member 6)
- CPT1A (carnitine palmitoyltransferase 1A)
- PNPLA3 (patatin like phospholipase domain containing 3)

Further genes annotated to more specific terms (43):
- CYP2E1 (cytochrome P450 family 2 subfamily E member 1)
- PLA2G2F (phospholipase A2 group IIF)
- ALOX5 (arachidonate 5-lipoxygenase)
- CTHRC1 (collagen triple helix repeat containing 1)
- PTGES2 (prostaglandin E synthase 2)
- ALOX15 (arachidonate 15-lipoxygenase)
- ALOX12B (arachidonate 12-lipoxygenase, 12R type)
- ACSBG2 (acyl-CoA synthetase bubblegum family member 2)
- PTGS1 (prostaglandin-endoperoxide synthase 1)
- ABCD3 (ATP binding cassette subfamily D member 3)
- ADTRP (androgen dependent TFPI regulating protein)
- ELOVL6 (ELOVL fatty acid elongase 6)
- PTGIS (prostaglandin I2 synthase)
- ABCD1 (ATP binding cassette subfamily D member 1)
- ACADL (acyl-CoA dehydrogenase long chain)
- CYP2B6B (cytochrome P450 family 2 subfamily B member 6B)
- BDKRB1 (bradykinin receptor B1)
- CYP2C33 (cytochrome P450 family 2 subfamily C member 33)
- ALOX15B (arachidonate 15-lipoxygenase type B)
- PTGS2 (prostaglandin-endoperoxide synthase 2)
- CYP2C301 (cytochrome P450 family 2 subfamily C member 301)
- CYP2C297 (cytochrome P450 family 2 subfamily C member 297)
- LOC100739163 (glutathione S-transferase P-like)
- GPX1 (glutathione peroxidase 1)
- CYP2U1 (cytochrome P450 family 2 subfamily U member 1)
- PTGR1 (prostaglandin reductase 1)
- PTGES3 (prostaglandin E synthase 3)
- LTC4S (leukotriene C4 synthase)
- CYP2G2 (cytochrome P450 family 2 subfamily G member 2)
- DAGLA (diacylglycerol lipase alpha)
- LOC100739741 (cytochrome P450 2C23-like)
- GPX4 (glutathione peroxidase 4)
- CYP2D6 (cytochrome P450 family 2 subfamily D member 6)
- ALOX12 (arachidonate 12-lipoxygenase, 12S type)
- CYP1B1 (cytochrome P450 family 1 subfamily B member 1)
- PRXL2B (peroxiredoxin like 2B)
- CYP2F1 (cytochrome P450 family 2 subfamily F member 1)
- CYP2C42 (cytochrome P450 family 2 subfamily C member 42)
- MGLL (monoglyceride lipase)
- ALOXE3 (arachidonate lipoxygenase 3)
- PNPLA8 (patatin like phospholipase domain containing 8)
- EPHX1 (epoxide hydrolase 1)
- GLYATL2 (glycine-N-acyltransferase like 2)
